# increased autopod size

Organism: Mus musculus
Source: Mouse Genome Informatics, Mammalian Phenotype annotations of single-gene genotypes

larger than average size of the autopod

Genes whose perturbation gives this phenotype (3):
- Arsb (arylsulfatase B): Arsb<tm1Cptr>/Arsb<tm1Cptr> PMID:8710849
- Dbf (doublefoot): Dbf/Dbf<+> PMID:9062079
- Idua (iduronidase, alpha-L): Idua<tm1Clk>/Idua<tm1Clk> PMID:9097952

Further genes annotated to more specific terms (1):
- Pstpip2 (proline-serine-threonine phosphatase-interacting protein 2)

Identifier: MP:0020242
Synonyms: enlarged paws; increased paw size
Parent terms: is a abnormal autopod size
Child terms with annotated genes: increased hindlimb autopod size (1)
